Organism: Homo sapiens
Source: Harmonizome dataset GWAS Catalog SNP-Phenotype Associations
Set type: phenotype
Association: gene-phenotype associations by manual GWAS curation
Measurement: genetic association by data aggregation from genome-wide association and other genetic association studies

Genes (14):
SLC39A11, TENM3, LINC00607, UBR2, HSD17B3, TAPT1, ACOT12, ARHGAP39, MORN5, SBF2, VPS13B, CDYL2, ADH5, CDH13

Gene list: Smoking initiation
initation of the habit of smoking, the inhaling and exhaling of tobacco smoke. (Experimental Factor Ontology, EFO_0005670)
Link: https://www.ebi.ac.uk/gwas/search?query=Smoking initiation
